# HOXA11

Organism: Mus musculus
Source: Enrichr library JASPAR PWM Mouse 2025
Set type: genes with a predicted binding motif of a transcription factor near the promoter
Resource: https://jaspar.elixir.no/

Genes (879):
Myef2, Tigd2, Or51f1, Gnpda2, Fktn, Traf7, Riok3, Slc46a2, Slc25a48, Tmem167, Spata6, Cplx4, Pcdhga11, Cbx5, Atg4a, Aqp9, Phf23, Raet1e, Mterf1a, Tbc1d20, Smim18, Fer1l6, Exph5, Eif1ax, OR2T5,
Mrpl39, Syce2, OR2AK2, Pnkd, Bglap, Qrfpr, Lyrm2, Stoml1, Slc25a14, Nme7, Rps9, Fbxo43, Med27, Tmem62, Eml6, Reps1, Crisp2, Or5d3, Klrk1, TAS2R13, Zfp697, Ckap5, Glipr1l1, Cycs, Calb1,
Dsg1a, Usf3, Slc38a1, Ppfibp1, Fbxo22, ZNF429, Eipr1, Tgm7, Rrh, Sart3, Actl6b, Csrp1, SSX4B, Tmed7, Pick1, Mageb5, Pcdha9, Lhfpl6, Or5ar1, Slc28a2, Ids, Phf11, Ugt1a6a, Oas1b, Taf5,
Fpr2, Ifngr2, Cetn2, Nudt19, Rab2a, Mbtps1, OR4C45, SLC22A9, OR10AG1, Pcdhb2, Ovch2, Gbp6, Poc1a, Abcc2, Rspo2, Scml2, Arpc3, Prorp, OR5P3, Pcdhb4, Pip5k1c, Ifna7, ZNF475, Grb10, Ccdc198,
Nup160, Rgs18, Akap5, Lca5, Havcr1, Riok2, Eif4a3, Ccdc146, DNAH7, Eno4, OR5H15, Dram2, Ddx27, Plppr3, SLC35E2B, Krtap8-1, SPATA31F1, Ermard, Ddx52, Sycp3, Aadacl4, Fcrl1, Nppc, OR5T2, Hoxb8,
Cpa6, Chl1, Cdc5l, Eif3d, Mmp7, Pkd1l3, Pigyl, Lrrtm4, VN1R4, Dmtf1, Pla2g7, Gpr183, Rbm7, Htr2b, Clrn1, Cdc6, SPDYE21, Ptdss1, Or10z1, Krt15, Utp25, Msmo1, SLC9C2, Asb4, Eif2b3,
Krtap3-3, Lrrc61, P2ry14, Aatf, Plin4, Maf1, Cdc25a, Myo9a, Abca8b, Nlrp4e, KRTAP13-3, Ccdc97, Atp6v1b2, KIAA1614, Ptdss2, Ascc1, Hsd3b1, Insrr, Trappc2, Tmem268, Dux, Actr6, Ndufaf6, Ndufaf4, Sharpin,
Mmp12, OR4A16, ZNF233, Pom121l12, Rad21l, Epha3, Cbln2, Apba3, Or8k3, OR7E24, Slc35b1, Sike1, Gcg, Asdurf, Gap43, LY6S, Nmnat2, Tbrg1, Ptk2b, Tlr6, Tkfc, Sez6, Gle1, RSPH3, Pcolce2,
Med10, Or10a3, Washc4, FAM9B, Srbd1, Zfp711, Obp2b, Mov10l1, Alyref, HLA-DRA, Crls1, Dr1, TUBA3C, OR4C46, Cops4, Tnfsf18, Ccr1, Il17f, Smpdl3a, Tmigd1, Cacnb2, Serpinb9, Capza2, TAS2R10, SLCO1A2,
Map4k5, Osgepl1, Fam229b, Cdk8, Gmppa, RBMY1D, Tank, Fbrs, Icam4, Hnmt, Magohb, Fdft1, Gsdmc, H2ac4, A4gnt, KRTAP4-3, Fgl1, Sec16b, Ahcy, Ly6l, Ctso, Cd36, Srprb, B4galt7, Mpo,
Or10g9, Ywhag, Tmtc3, H2al3, Ppp1r37, Slc22a5, Mageb6-ps, Hspb3, Fam98b, Dok7, Meltf, Trim5, Barhl2, Or2l13, Tox4, Tmem161b, Taf1a, Mpeg1, Cyfip1, Catip, Ptpn13, KRTAP4-5, PPP1R2B, Ssr3, Nsdhl,
CRIPTO3, Enkur, OR7D4, Homer1, Trim43b, Gsto2, Scrn2, Phf5a, Pla1a, Lcmt1, Lrch3, Kera, Trpc5, Rpn1, ZNF558, Ginm1, Cpsf7, Or56a3, Nup58, CLCA4, OR5K4, Rsrc2, Nkiras1, SLCO6A1, Antxrl,
Exosc10, Gkn2, ZNF34, Ros1, Wdr47, Gnpat, Paip2, Pyroxd1, Rhobtb1, Degs1, Rtp4, Rwdd2a, Ucma, Lyg1, Fndc7, Cd55, Slc25a38, Cngb3, Tex13d, Lgals8, Fer1l5, Leprotl1, Csnk2a2, Pla2g5, OR7A17,
Ifngr1, Cimip7, Or4p4, Ticrr, Pdcl2, Tle2, Sall4, Lnx1, Pcdhga6, Dgkq, Lin9, Edem2, Hax1, Slc35a1, Fbxw20, Ocel1, Prr11, Ppp1r13l, Dffa, Xrn1, Asb11, Rmi2, Grpel1, Hkdc1, B3galt5,
Gja5, Pkd1l1, Zfp775, Tubgcp5, Bsx, Tulp4, Or10q1, Kif4-ps, ZNF248, Rab33b, Snn, Hsd17b3, Nipsnap3a, Or1q1, Or10x1, Leo1, Ankrd44, Colec11, Otogl, SERPINB3, Med11, Lztfl1, Ubb, TNFRSF10D, Impg2,
Bbs5, Lysmd2, Tyr, Or2ag2, Mrgprx1, Mrps31, Rps6ka5, Mzf1, SLFN12L, Or4k15, Tex47, Sos1, Acsm4, Ap3s2, Or2w3, Dtwd1, Gzf1, Mmachc, Eea1, Dspp, Prr30, Sult1e1, Cmtr2, Gm2a, Magea10,
Mad2l2, Fscn1, Esm1, Or52n4, Sptlc3, CLDN34, Ddx3y, Il23r, Myadm, Hdgf, Ces1g, OR7G2, Rnf8, Clec16a, Rab27b, Trim29, Ifnar2, Dmap1, Gimap1, Ccno, Chchd4, Rgs21, Echdc1, CYP3A5, Spata9,
Ifi211, Lrriq1, Fyttd1, Ube2v2, Crppa, Meig1, Sppl2a, Actrt1, Crisp3, OR5W2, Acsl3, Slc16a1, Or8d2, Papolb, ST20-MTHFS, CTAG1B, Cers3, ZNF605, Flna, Mpp4, Spata31g1, Slitrk6, Armh3, Map2k5, Draxin,
Fgf10, Klb, Chordc1, Tmem116, Or2d2, Tbl1x, Cbarp, Mgst2, Cyp27a1, Slc6a4, OR14A2, Trpm8, Pcdhb14, Popdc1, Lpcat4, Areg, Nudt5, Krt33a, Usp32, OR9G9, PRAMEF7, Bnip3, Pcdh18, TGIF2LY, Pcdhb5,
Hook2, Ceacam18, LOC112694756, Cpox, Oasl2, Ctxnd2, Serpinb6a, Pcdhga5, Or4s2, Golga7, Orm2, Jpt2, Or2w1, Pdpr, Ldb2, Impa2, OR8H3, Pou2af2, Decr2, Hyal4, Nat8, Gja1, Prkcg, Pomt1, Rrm2,
Tia1, Neu3, Clnk, Mapre2, Atp12a, Pip4p2, Dnajc8, Tyrp1, OR8G5, Atg14, Znhit6, Yipf4, Dnajb7, Or52n5, Ercc6, Armc12, Fchsd2, Pzp2, Mtnr1a, Or6c76, Pcdha10, Rab7b, Ghdc, Trmt1l, Cox10,
Coq5, Il17d, Mfap5, DEFB118, Msl3l2, Pabpc4, Itk, OR5BS1, Kdm5d, Cd69, Clvs1, Or5m9, Rap2b, CYP2F1, Slc4a1ap, Or9k2, Dalrd3, Tmbim1, Rps6ka3, OR2AJ1, Or5d18, Arhgef1, Ttc21b, Anxa3, NT5C1B-RDH14,
Catsperg2, PNMA6F, Socs6, Meiob, Ndufv1, Pde1c, Secisbp2l, Cnot7, R3hdm1, Spcs3, Swt1, Trim26, Ciao2b, Fan1, Arhgef5, Hint3, Redic1, Elof1, Vps72, LOC107987479, H2bc13, TCP10L, Zranb3, Vps4b, Trappc5,
Taf7, Rpl5, Or4c15, Or4k2, Spcs2, Anapc16, Clstn1, CYP2A7, Fam237b, Srms, Hoxa3, Cdc25c, Zfp637, Gclc, Cav1, Pcdhb9, Btnl9, Tcp11l1, Acrbp, Mrps18a, Ugt3a2, Tfap2b, Proca1, Vash1, Tube1,
CLEC4C, Klrc1, Tmprss11a, Nsun5, Sult2a1, Rabgef1, Potefam1, Zc3hc1, Spata4, Nrarp, CYP2C18, Nell1, H1f1, Klrb1, Or6c6, Eif3e, Klhl14, Lelp1, Vxn, Cept1, POTEF, Gzmb, Rhag, Elp3, Csta1,
Or5b12, Rec114, Mkrn2, Adam29, Ofd1, Rpl29, Ppil4, Epyc, Txlnb, Eif3j1, Or4c11, Frat1, Rida, Svs3a, Gbe1, CES2, Il1rl2, Tmt1a, Defa6, Ccdc141, Rbmx, Csnk1g2, Suclg1, Ugt1a7c, Rnf133,
Cdc123, Hjurp, Or6c1, Ppie, Mageb2, Slc39a10, Ppp6c, Anxa10, Zc3h15, Acbd6, Mia3, KRTAP10-11, Pcdhga4, Klk1, Pcdha5, Vps36, Sgcb, Cd300lf, Gpr158, Ist1, KHDC3L, Ska3, DEFB116, Wee2, Npr2,
MS4A4E, VN1R5, Nipal1, Or10ad1, Msantd5, Tufm, Alkbh1, SPIN2B, Socs4, Pygb, Prnp, Or4e2, TAS2R14, Tekt1, TAS2R4, Gale, PRR23B, MBD3L5, Mrpl54, Gpr22, Stx6, Spag7, OR14C36, Atf7ip, Aasdhppt,
Thnsl1, CYP2J2, Znf83, Tex11, OR7G1, OR4C16, Ankrd40cl, Ctbp1, Uhmk1, Aars1, Vpreb1a, ZNF510, Ppp1r10, Or5b3, Atp1a4, Prl, Rbm28, Or6c70, Eci2, Pot1a, Lipi, ZNF892, Lnp1, Pfkfb4, Hdx,
Rps16, Hoxa11, Ttc4, Cylc1, Ctdsp1, Or5an1, Erlec1, Zc3h8, S100a9, Mob1b, Med12, Or56b2, Rapgef6, Adam20, Or5v1, Cul5, Or2y1, Jarid2, Or9i1, Tnfrsf11b, Mrpl15, Rpgrip1, Cul9, Fam162a, Armcx4,
Fxyd4, Aldh1a1, Pik3ip1, Eno1, Tti2, Cs, Clec3a, Sgk3, Mrps18b, Hmgxb4, Prss12, ALPP, Rcbtb1, Slc1a7, Tbcel, OR4X2, Btbd19, Pabpc1l, Btf3l4, Kansl1, Ccdc177, Ogt, ZNF845, Senp2, Cldn6,
Iscu, Pcdhga9, Ambra1, Or2at4, Ccdc200, Pgm3, Srp54a, Rpl15, Slu7, Tmem130, Tal2, Or4e1, Dctn3, Wdhd1, Cela3a, Aadac, Dpep3, Ropn1l, Tshb, Sufu, Dohh, Ddi2, Slc8a1, Cks1b, Pcbd2,
Prr32, Pja2, Kctd18, ZNF395, Ccr5, Tmem131, Or4b1, Cenpi, Ccdc174, H2bc4, Gosr2, Fam227b, Adgb, Nck2, Hps3, Foxq1, Endog, Ranbp2, Adh5, Aga, Cdc16, Leap2, Gm527, Pla2g2f, Or5m11,
Akr1b10, Krt39, Map3k7, Gpr34, Pcdha4, Or51q1, Prm2, Borcs8, Zkscan4, Hmgxb3, Slc6a15, DYNLT2, Coq10b, CYP4F8, Mef2b, Dnajc5g, Crb1, Mbd3l1, TMSB4Y, Zfp512, Ifng, Fem1c, Hells, CCL23, Dscam,
Fbxl15, Top3b, Ufd1, Pus10, S1pr1, Mterf3, Ypel5, Hoxa9, Sec24c, Macrod2, Or8u3, Adcy10, OR5AC2, Tprg1, Cmtr1, Chia1, OR5P2, YY1AP1, Triqk, Dnttip2, Tfe3, Spty2d1, Spop, Or4d10, SERHL2,
Tppp2, REG1B, Itpkb, Mrpl42
